Disease: mixed fibrolamellar hepatocellular carcinoma
Species: Homo sapiens
Database: Rat Genome Database disease ontology annotations
Description: A fibrolamellar carcinoma that is characterized by the presence of both pure fibrolamellar hepatocellular carcinoma and and conventional hepatocellular carcinoma components.
Identifier: DOID:0080182
Parent terms: is a fibrolamellar carcinoma
Evidence codes: ISO sequence orthology

Genes annotated directly (1):
- PRKACA (protein kinase cAMP-activated catalytic subunit alpha): susceptibility, ISO PMID:28923495
